Disease: leukopenia
Species: Rattus norvegicus
Database: Alliance of Genome Resources disease annotations
Description: A leukocyte disorder that is characterized by a decrease in the number of white blood cells (leukocytes) found in the blood, which places individuals at increased risk of infection.
Identifier: DOID:615
Synonyms: leucopenia; leukocytopenia; leukocytopenias; leukopenias
Parent terms: is a leukocyte disease
Child terms with annotated genes: reticular dysgenesis (2); agranulocytosis (70); lymphopenia (19)
Evidence codes: IEA electronic annotation

Associated genes (23):
- Csf3 (colony stimulating factor 3): implicated via orthology, IEA based on CSF3 (Hsa)
- Cxcr4 (C-X-C motif chemokine receptor 4): implicated via orthology, IEA based on CXCR4 (Hsa)
- Cyp2c12 (cytochrome P450, family 2, subfamily c, polypeptide 12): implicated via orthology, IEA based on CYP2C8 (Hsa)
- Cyp2c13 (cytochrome P450, family 2, subfamily c, polypeptide 13): implicated via orthology, IEA based on CYP2C8 (Hsa)
- Cyp2c6 (cytochrome P450, family 2, subfamily C, polypeptide 6): implicated via orthology, IEA based on CYP2C8 (Hsa)
- Cyp2c66 (cytochrome P450, family 2, subfamily c, polypeptide 66): implicated via orthology, IEA based on CYP2C8 (Hsa)
- Cyp2c7 (cytochrome P450, family 2, subfamily c, polypeptide 7): implicated via orthology, IEA based on CYP2C8 (Hsa)
- Cyp2c79 (cytochrome P450, family 2, subfamily c, polypeptide 79): implicated via orthology, IEA based on CYP2C8 (Hsa)
- Cyp3a2 (cytochrome P450, family 3, subfamily a, polypeptide 2): implicated via orthology, IEA based on CYP3A5 (Hsa)
- Cyp3a23-3a1 (cytochrome P450, family 3, subfamily a, polypeptide 23-polypeptide 1): implicated via orthology, IEA based on CYP3A5 (Hsa)
- Cyp3a9 (cytochrome P450, family 3, subfamily a, polypeptide 9): implicated via orthology, IEA based on CYP3A5 (Hsa)
- Gstm1 (glutathione S-transferase mu 1): implicated via orthology, IEA based on GSTM1 (Hsa)
- Gstm2 (glutathione S-transferase mu 2): implicated via orthology, IEA based on GSTM1 (Hsa)
- Gstp1 (glutathione S-transferase pi 1): implicated via orthology, IEA based on GSTP1 (Hsa)
- Gstt1 (glutathione S-transferase theta 1): implicated via orthology, IEA based on GSTT1 (Hsa)
- Il1b (interleukin 1 beta): implicated via orthology, IEA based on IL1B (Hsa)
- Il1rn (interleukin 1 receptor antagonist): marker via orthology, IEA based on IL1RN (Hsa)
- Nat1 (N-acetyltransferase 1): implicated via orthology, IEA based on NAT2 (Hsa)
- Nat2 (N-acetyltransferase 2): implicated via orthology, IEA based on NAT2 (Hsa)
- Nat3 (N-acetyltransferase 3): implicated via orthology, IEA based on NAT2 (Hsa)
- Nudt15 (nudix hydrolase 15): implicated via orthology, IEA based on Nudt15 (Mmu)
- Plat (plasminogen activator, tissue type): marker via orthology, IEA based on PLAT (Hsa)
- Tpmt (thiopurine S-methyltransferase): implicated via orthology, IEA based on TPMT (Hsa)

Further genes annotated to more specific terms (71):
Abcb1a, Abcb1b, Abcc2, Ace, Ak2, Ak2-ps3, Ap3b1, C5, C5ar1, Ccl12, Ccl2, Ccl28, Cd28, Clpb, Copz1, Crp, Csf1r, Csf2, Csf3r, Cxcr2, Dbf4, Dpyd, Ednrb, Elane, Ercc1,
Ercc2, Ercc6, Fcgr2a, Fcgr2al1, Fcgr3a, Foxp3, G6pc3, Gata1, Gfi1, Gimap5, Hax1, Hyou1, Il1a, Il2ra, Itgam, Itpa, Jagn1, Magt1, Mbl2, Mdm2, Mki67, Nqo2, Pold1, Ptafr, RT1-B,
RT1-Bb, Sec61a1, Slco1b2, Sod2, Srp54a, Srp68, Stat2, Stat3, Tert, Themis, Tnf, Tp53, Ugt1a1, Usb1, Vav1, Vps45, Was, Washc4, Wasl, Wdr1, Wipf1
